GO term: L-methionine transmembrane transporter activity
Species: Homo sapiens
Database: Gene Ontology annotations
Description: Enables the transfer of L-methionine from one side of a membrane to the other. L-methionine is 2-amino-4-(methylthio)butanoic acid.
Identifier: GO:0015191
Parent terms: is a L-amino acid transmembrane transporter activity; is a methionine transmembrane transporter activity
Aspect: molecular function
Evidence codes: IDA direct assay

Genes annotated directly (1):
- SLC43A2 (solute carrier family 43 member 2): enables, IDA PMID:15659399
